IRAK4 (interleukin 1 receptor associated kinase 4)
Homo sapiens, KEA3, ARCHS4.coexp library

Content: genes co-expressed with the kinase across public RNA-seq samples

Co-expressed genes (300):
ABCA7, ABTB1, ACAP1, ADAM8, ADCY7, ADGRE2, ADGRE3, ADGRE5, ADGRG3, AIM2, AKNA, ALOX5, ANKRD44, AOAH, APBB1IP, APOBEC3A, APOBR, APOL6, ARHGAP15, ARHGAP25, ARHGAP30, ARHGAP4, ARHGAP45, ARHGAP9, ARHGDIB,
ARHGEF1, ARL11, ARRB2, ATG16L2, ATM, B2M, BST1, BTN3A1, C5AR1, C5AR2, CA5A, CARD8, CASP1, CASP4, CASP8, CCDC69, CCDC88B, CD247, CD28, CD37, CD3E, CD53, CEACAM3, CFLAR, CFP,
CGAS, CLEC12A, CLEC7A, CLN3, CORO1A, CORO7, CPPED1, CR1, CSF2RB, CTSS, CXCR1, CXCR2, CYLD, CYTH1, CYTH4, DAPK2, DDX60L, DENND1C, DENND2D, DENND3, DMBT1L1, DOCK10, DOCK11, DOCK2, DOCK8,
DOK3, DPEP2, ELF1, EMB, ERN1, ETS1, EVI2B, FAM238B, FAM78A, FCAR, FERMT3, FFAR2, FGD2, FGD3, FGL2, FGR, FLI1, FLT3LG, FMNL1, FPR1, FPR2, FYB1, GCA, GIMAP1, GIMAP8,
GMFG, GMIP, GPSM3, GUSB, GVINP1, HACD4, HCK, HCLS1, HELB, HLA-A, HLA-B, HLA-C, HLA-E, HPSE, HSH2D, ICAM3, IFIT1, IGSF6, IKZF1, IL10RA, IL12RB1, IL16, IL17RA, IL18R1, IL18RAP,
IL1R2, IL1RAP, IL23A, IL4R, IL6R, IL7R, INPP5D, IRF1, IRF2, IRF9, ITGA4, ITGAL, ITGAX, ITGB2, ITK, JAML, KCNE3, KCNQ4, KLF2, KLHL6, LAPTM5, LAT2, LCP1, LCP2, LILRA1,
LILRA2, LILRA5, LILRA6, LILRB2, LILRB3, LIMD2, LRRC25, LSP1, LST1, LYN, MBNL1, MEFV, MLKL, MNDA, MOB3A, MPEG1, MPV17L, MR1, MX2, MXD1, MYD88, MYO1F, MYO1G, NAIP, NBEAL2,
NCF1, NCF1B, NCF1C, NCF2, NCF4, NFAM1, NIBAN3, NLRC3, NLRC4, NLRC5, NLRP1, NLRP12, NOX4, NOXRED1, P2RY13, PADI4, PARP8, PARVG, PCSK7, PIK3AP1, PIK3CD, PIK3CG, PILRA, PLCB2, PLEKHA2,
PLEKHM1P1, PROK2, PSD4, PSMB9, PSTPIP1, PTAFR, PTBP1, PTPN6, PTPRC, R3HDM4, RAB37, RAC2, RASAL3, RASGRP2, RASGRP4, RASSF2, RASSF5, RBL2, RCSD1, RESF1, RHOG, RILPL2, RIN3, RIPOR2, RNF125,
RNF149, RNF166, RPS6KA5, RUNX1, RUNX3, S1PR4, SAC3D1, SASH3, SELL, SELPLG, SEMA4D, SH3BP2, SIGLEC10, SIGLEC14, SIPA1, SIRPB1, SIRPB2, SLA, SLC12A6, SLC12A9, SLC24A4, SLC26A8, SLFN12L, SMAP2, SMCHD1,
SNX20, SP100, SP110, SP140, SPATA13, SPI1, SPN, SSH2, STAT6, STK10, STK17B, STK4, SYK, SYTL1, TAP1, TAPBP, TBC1D10C, TBXAS1, TCF23, TCF7, TCIRG1, TGIF2LX, THEMIS2, TLR1, TLR10,
TLR6, TLR8, TMC6, TMC8, TMEM154, TNFRSF10C, TNFRSF1B, TRAF3IP3, TRANK1, TRIM22, TRIM38, TSLIG3C, TXNIP, UNC13D, USP15, VAV1, VNN2, WAS, WIPF1, XRN1, ZAP70, ZNF101, ZNF506, ZNF556, ZPBP
